efflux pump complex
Escherichia coli K-12, Gene Ontology annotations

A protein complex that is capable of efflux transmembrane transporter activity.

Identifier: GO:1990281
Synonyms: efflux pump; efflux transmembrane transporter complex
Parent terms: is a transmembrane transporter complex
Aspect: cellular component
Evidence codes: IBA biological aspect of ancestor; IDA direct assay; IPI physical interaction; NAS non-traceable author statement; TAS traceable author statement

Genes annotated directly (14):
- acrA (multidrug efflux pump membrane fusion lipoprotein AcrA): part of, IPI with tolC, acrB PMID:15155734; NAS PMID:15743938; IDA PMID:26867482; IDA PMID:28355133; 1 more
- acrB (multidrug efflux pump RND permease AcrB): part of, IPI with tolC, acrA PMID:15155734; IDA PMID:26867482; IDA PMID:28355133; IPI PMID:28355133
- acrD (multidrug efflux pump RND permease AcrD): part of, TAS PMID:14706082; NAS PMID:15743938
- acrE (multidrug efflux pump membrane fusion lipoprotein AcrE): part of, NAS PMID:10518736
- acrF (multidrug efflux pump RND permease AcrF): part of, NAS PMID:10518736
- emrA (multidrug efflux pump membrane fusion protein EmrA): part of, NAS PMID:19171121
- emrB (multidrug efflux pump membrane subunit EmrB): part of, NAS PMID:19171121
- emrK (tripartite efflux pump membrane fusion protein EmrK): part of, NAS PMID:12501312
- emrY (tripartite efflux pump membrane subunit EmrY): part of, NAS PMID:12501312
- macA (ABC-type tripartite efflux pump membrane fusion protein): part of, IBA
- mdtA (multidrug efflux pump membrane fusion protein MdtA): part of, NAS PMID:20038594; IBA
- mdtB (multidrug efflux pump RND permease subunit MdtB): part of, IDA PMID:20038594; NAS PMID:20038594
- mdtC (multidrug efflux pump RND permease subunit MdtC): part of, IDA PMID:20038594; NAS PMID:20038594
- tolC (outer membrane channel TolC): part of, NAS PMID:10518736; NAS PMID:12501312; IPI with acrA, acrB PMID:15155734; NAS PMID:15743938; 6 more
